# 2nd branchial membrane

Organism: Mus musculus
Source: Alliance of Genome Resources curated wild-type expression
Aspect: anatomical structure

Genes expressed here (1):
- Tardbp (TAR DNA binding protein): (TS15, knock-in reporter) PMID:20040602

Further genes annotated to more specific terms (2):
- Hes6 (hairy and enhancer of split 6)
- Osr1 (odd-skipped related transcription factor 1)

Identifier: EMAPA:16273
Parent terms: is a branchial arch membrane; part of 2nd branchial arch
Child terms with annotated genes: 2nd branchial membrane endoderm (1); 2nd branchial membrane ectoderm (2)
